Organism: Homo sapiens
Source: MSigDB 2026.2.Hs, GO molecular function

Members (5):
- HSD3B1 (hydroxy-delta-5-steroid dehydrogenase, 3 beta- and steroid delta-isomerase 1)
- HSD3B2 (hydroxy-delta-5-steroid dehydrogenase, 3 beta- and steroid delta-isomerase 2)
- EBP (EBP cholestenol delta-isomerase)
- GSTA1 (glutathione S-transferase alpha 1)
- GSTA3 (glutathione S-transferase alpha 3)

Gene list: GOMF_STEROID_DELTA_ISOMERASE_ACTIVITY
steroid Delta-isomerase activity
Exact source: GO:0004769
